GO term: ATP-gated ion channel activity
Species: Homo sapiens
Database: Gene Ontology annotations
Description: Enables the transmembrane transfer of an ion by a channel that opens when ATP has been bound by the channel complex or one of its constituent parts.
Identifier: GO:0035381
Parent terms: is a ligand-gated channel activity
Child terms with annotated genes: extracellularly ATP-gated monoatomic cation channel activity (7); mitochondrial ATP-gated potassium channel activity (1); intracellularly ATP-gated ion channel activity (1)
Aspect: molecular function
Evidence codes: IDA direct assay; IEA electronic annotation

Genes annotated directly (1):
- P2RX5 (purinergic receptor P2X 5): enables, IDA PMID:12761352; IEA

Further genes annotated to more specific terms (8):
CCDC51, P2RX1, P2RX7, P2RX4, CFTR, P2RX6, P2RX3, P2RX2
